# familial Mediterranean fever

Organism: Homo sapiens
Source: GenCC gene-disease validity submissions

Genes (1):
- MEFV (MEFV innate immunity regulator, pyrin): definitive (semidominant, ClinGen) PMID:9288094 PMID:10807793; definitive (autosomal recessive, Myriad Women's Health); supportive (autosomal dominant, Orphanet); strong (semidominant, PanelApp Australia) PMID:27030597 PMID:28835462; 1 more

Identifier: MONDO:0018088
